# coiledcoil

Organism: Homo sapiens
Source: Harmonizome dataset GeneRIF Biological Term Annotations
Set type: biological term
Association: gene-biological term associations from literature-supported statements describing functions of genes
Measurement: association by literature curation

Genes (154):
MICAL1 TRPM2 FES RAB38 TACC1 MYO5C ERBB3 CATSPER3 MID1 CLTCL1 OPTN FGFR3 PPFIBP2 CKAP5 IPCEF1 BIRC2 SASS6 NHEJ1 FOXP3 GOLGA4 TRAF4 KCNQ2 FCHO2 DMPK DST
NDEL1 THAP1 CACNA1C KLC1 XRCC4 HMG20B MYO5A RAB25 RAB32 FEZ2 BST2 PRKG1 FGG CD2AP FGF2 GORASP2 KTN1 CUX1 CBY1 OCLN KIF4A LMNB1 TRIM24 BRMS1 BIN1
ATXN1 E2F1 GABBR1 TJP1 STAT3 STAT5B STAT1 PLCB2 RB1CC1 RET TRIM33 HEXIM1 FHOD1 S100A4 HVCN1 FEZ1 ITPRID2 COL13A1 PDZD8 KIF21A PPFIA1 WAPL RAD21 TRAF2 RHOA
KCNE1 HCLS1 ROCK1 MED15 AURKB HSBP1 GMNN TRIM16 YEATS4 SH3KBP1 ORAI1 ATG14 CD99 DOCK1 CATSPER4 ANKRD1 BECN1 MORC3 MID2 CSPP1 CARD11 PHB1 GOPC MTMR2 GET1
MICAL2 ORAI3 SCOC ROS1 SFTPD CC2D2A EPS15 GORASP1 PPP2R5E RAD50 CCDC6 NEK1 MAPK8IP3 TSG101 GRIPAP1 CUL7 RNF41 GET3 SEPTIN14 TPM2 BLZF1 PUM1 ATG16L1 ANGPTL4 GGA1
AR SMC3 CDK9 HIP1 UVRAG MYH9 ORAI2 KIF2C HGS BIRC3 NEK2 KCNQ1 CCDC86 CEP112 SBF1 GOLGB1 OBSL1 STIM1 GABBR2 TAMALIN MET SGO2 CYTH2 MYOC TACC3
FGFR1 SNCAIP CLASP2 NISCH
